Organism: Mus musculus
Source: TransmiR v3, ChIP-seq

Level 1: binding at a predicted promoter (15):
mmu-mir-759, mmu-mir-101c, mmu-mir-6236, mmu-mir-6962, mmu-mir-7681, mmu-mir-6966, mmu-mir-3105, mmu-mir-7a-2, mmu-mir-7077, mmu-mir-6986, mmu-mir-1941, mmu-mir-700, mmu-mir-1843a, mmu-mir-7078, mmu-mir-6934

Level 2: binding at a promoter supported by high-throughput data (3):
- mmu-mir-684-1
- mmu-mir-5124a
- mmu-mir-568

Transcription factor: Pdhx (pyruvate dehydrogenase complex, component X)
